Organism: Homo sapiens
Source: Harmonizome dataset CCLE Cell Line Gene CNV Profiles
Set type: cell line
Association: gene-cell line associations by copy number variation of gene across cell lines
Measurement: copy number variation by microarray

High copy number (138):
ERC2, HSPA5, GAPVD1, BBS5, KLHL41, FASTKD1, CERS6-AS1, DHRS9, CFAP210, PHOSPHO2, PPIG, CERS6, MIR4774, STK39, SPC25, G6PC2, NOSTRIN, ABCB11, LRP2, KLHL23, PHOSPHO2-KLHL23, SSB, METTL5, XIAP, STAG2,
UBR3, MYO3B, THOC2, EMP1, RARB, OXSM, NGLY1, TOP2B, MIR4442, LINC00692, ZDHHC6, MIR548AI, LRRC3B, ACSL5, PTGER4, SLC9A9, MROH2B, TTC33, LOC100506548, SNORD72, RPL37, PRKAA1, CARD6, SLC45A2, RXFP3,
TARS1, LOC340113, RIMOC1, FBXO4, CCL28, HMGCS1, NPR3, SUB1, ADAMTS12, PURPL, VTI1A, SELENOP, PRDM9, C7, PLCXD3, LSP1P3, MAGI1-AS1, AMACR, C1QTNF3, PMCHL1, OXCT1, CCDC152, LOC153684, LOC648987, LOC100132356,
ANXA2R, NIM1K, ZBTB35, GHR, TMEM267, C5orf34, PAIP1, MRPS30, MIR4279, GDNF, MTMR12, MIR4278, CDH6, SRD5A1, TENT4A, DROSHA, C5orf22, LOC340107, IL7R, ZFR, XIRP2, SPEF2, DAB2, LOC646719, LINC01020,
SLC1A3, CDH9, ICE1, CPLANE1, C9, ERVV-2, NUP155, LOC401177, NIPBL, ERVV-1, LINC01018, UBE2QL1, NSUN2, CAPSL, FYB1, SKP2, MIR580, LINC02145, EGFLAM-AS4, TECTB, MED10, EGFLAM, C1QTNF3-AMACR, BASP1-AS1, BASP1,
WDR70, NADK2, NNT, UGT3A1, UGT3A2, LMBRD2, MIR3650, TTC23L, RAD1, BRIX1, DNAJC21, AGXT2, LIFR

Low copy number (112):
- BTN3A1 (butyrophilin subfamily 3 member A1)
- KCNE2 (potassium voltage-gated channel subfamily E regulatory subunit 2)
- SMIM11 (small integral membrane protein 11)
- LINC00649 (long independently transcribed non-coding RNA 649)
- SLC5A3 (solute carrier family 5 member 3)
- MRPS6 (mitochondrial ribosomal protein S6)
- LINC00310 (long independently transcribed non-coding RNA 310)
- ATP5PO (ATP synthase peripheral stalk subunit OSCP)
- DGKH (diacylglycerol kinase eta)
- RCAN2 (regulator of calcineurin 2)
- CLIC6 (CLIC family member 6)
- CES5A (carboxylesterase 5A)
- LINC00160 (long independently transcribed non-coding RNA 160)
- GNG7 (G protein subunit gamma 7)
- CBR3 (carbonyl reductase 3)
- MORC3 (MORC family CW-type zinc finger 3)
- CHAF1B (chromatin assembly factor 1 subunit B)
- CBR1 (carbonyl reductase 1)
- SETD4 (SET domain containing 4)
- CD48 (CD48 molecule)
- ZNF286A (zinc finger protein 286A)
- SNX29P2 (sorting nexin 29 pseudogene 2)
- IRX5 (iroquois homeobox 5)
- CRNDE (colorectal neoplasia differentially expressed)
- LOC643802
- AKTIP (AKT interacting protein)
- IRX3 (iroquois homeobox 3)
- STIM1 (stromal interaction molecule 1)
- TTC3 (tetratricopeptide repeat domain 3)
- DSCR9 (Down syndrome critical region 9)
- PIGP (phosphatidylinositol glycan anchor biosynthesis class P)
- SIM2 (SIM bHLH transcription factor 2)
- VPS26C (VPS26 endosomal protein sorting factor C)
- DYRK1A (dual specificity tyrosine phosphorylation regulated kinase 1A)
- CYLD (CYLD lysine 63 deubiquitinase)
- SALL1 (spalt like transcription factor 1)
- RPGRIP1L (RPGRIP1 like)
- MIR802 (microRNA 802)
- TOX3 (TOX high mobility group box family member 3)
- ITSN1 (intersectin 1)
- LINC01426 (long independently transcribed non-coding RNA 1426)
- BRD7 (bromodomain containing 7)
- HEATR3 (HEAT repeat containing 3)
- ADCY7 (adenylate cyclase 7)
- SNX20 (sorting nexin 20)
- CNEP1R1 (CTD nuclear envelope phosphatase 1 regulatory subunit 1)
- NOD2 (nucleotide binding oligomerization domain containing 2)
- LINC00919 (long independently transcribed non-coding RNA 919)
- TMEM200A (transmembrane protein 200A)
- RIPPLY3 (ripply transcriptional repressor 3)
- CHST6 (carbohydrate sulfotransferase 6)
- LINC02911 (long independently transcribed non-coding RNA 2911)
- RCAN1 (regulator of calcineurin 1)
- LOC100133286
- CASC16 (cancer susceptibility 16)
- RUNX1-IT1 (RUNX1 intronic transcript 1)
- LPP (LIM domain containing preferred translocation partner in lipoma)
- CHODL (chondrolectin)
- TENT4B (terminal nucleotidyltransferase 4B)
- LINC00317 (long independently transcribed non-coding RNA 317)
- KCNE1 (potassium voltage-gated channel subfamily E regulatory subunit 1)
- D21S2088E (D21S2088E)
- ZNF423 (zinc finger protein 423)
- TSHZ2 (teashirt zinc finger homeobox 2)
- RBL2 (RB transcriptional corepressor like 2)
- NKD1 (NKD inhibitor of Wnt signaling pathway 1)
- CHD9 (chromodomain helicase DNA binding protein 9)
- LINC00308 (long independently transcribed non-coding RNA 308)
- BABAM2 (BRISC and BRCA1 A complex member 2)
- HLCS (holocarboxylase synthetase)
- DOP1B (DOP1 leucine zipper like protein B)
- LINC00320 (long independently transcribed non-coding RNA 320)
- FTO (FTO alpha-ketoglutarate dependent dioxygenase)
- TMPRSS11E (transmembrane serine protease 11E)
- TPTE (transmembrane phosphatase with tensin homology)
- BICD1 (BICD cargo adaptor 1)
- BAGE4 (BAGE family member 4)
- BAGE3 (BAGE family member 3)
- BAGE2 (BAGE family member 2 (pseudogene))
- BTG3 (BTG anti-proliferation factor 3)
- C21orf91-OT1 (C21orf91 overlapping transcript 1)
- LINC03147 (long independently transcribed non-coding RNA 3147)
- ARHGEF7 (Rho guanine nucleotide exchange factor 7)
- MIRLET7C (microRNA let-7c)
- MIR99A (microRNA 99a)
- MIR125B2 (microRNA 125b-2)
- C21orf91 (chromosome 21 open reading frame 91)
- ANKRD20A11P (ankyrin repeat domain 20 family member A11, pseudogene)
- MYADM (myeloid associated differentiation marker)
- CXADR (CXADR cell adhesion molecule)
- NALCN (sodium leak channel, non-selective)
- GABRR2 (gamma-aminobutyric acid type A receptor subunit rho2)
- RUNX1 (RUNX family transcription factor 1)
- LINC01549 (long independently transcribed non-coding RNA 1549)
- HSPA13 (heat shock protein family A (Hsp70) member 13)
- CBR3-AS1 (CBR3 antisense RNA 1)
- TMPRSS15 (transmembrane serine protease 15)
- LOC388813
- SAMSN1-AS1 (SAMSN1 antisense RNA 1)
- RBM11 (RNA binding motif protein 11)
- NRIP1 (nuclear receptor interacting protein 1)
- SAMSN1 (SAM domain, SH3 domain and nuclear localization signals 1)
- ABCC13 (ATP binding cassette subfamily C member 13 (pseudogene))
- LRRC37A4P (leucine rich repeat containing 37 member A4, pseudogene)
- C1orf94 (chromosome 1 open reading frame 94)
- OCLN (occludin)
- CLDN14 (claudin 14)
- POTED (POTE ankyrin domain family member D)
- LIPI (lipase I)
- DHX38 (DEAH-box helicase 38)
- ANKRD30BP2 (ANKRD30B pseudogene 2)
- MIR3156-3 (microRNA 3156-3)

Gene set: KCIMOH1
cell line derived from pancreas (Cancer Cell Line Encyclopedia)
